Relations of Homo sapiens FGF17 in MSigDB transcription factor motif sets, through Pathway Commons

FGF17 has its expression controlled by AR; EN1; FOXJ1; FOXO4; GTF2A1; GTF2A2; HIF1A; HNF1A; LEF1; MAZ; MYOD1; NF1; NKX2-1; NR3C1; PAX4; PGR; RELA; REPIN1; SP1; SPZ1; SRF; TCF4; TFAP4; VDR; ZEB1.